Disease: cytochrome-c oxidase deficiency disease
Species: Xenopus laevis
Database: Alliance of Genome Resources disease annotations
Description: A mitochondrial metabolism disease that is characterized by deficiency of cytochrome c oxidase, myopathy, hepatomegaly, hypertrophic cardiomyopathy, lactic acidosis, and Leigh syndrome, and is caused by mutations related to oxidative phosphorylation.
Identifier: DOID:3762
Synonyms: complex IV deficiencies; complex IV deficiency; Cox Deficiencies; Cox Deficiency; cytochrome-c oxidase deficiencies; cytochrome-c oxidase deficiency
Parent terms: is a mitochondrial metabolism disease
Child terms with annotated genes: COX deficiency, infantile mitochondrial myopathy (6); mitochondrial complex IV deficiency nuclear type 23 (1); COX deficiency, benign infantile mitochondrial myopathy (20); Leigh disease (13)
Evidence codes: IEA electronic annotation

Associated genes (3):
- cox18.L (cytochrome c oxidase assembly factor COX18r L homeolog): implicated via orthology, IEA based on COX18 (Hsa)
- sco1.L (synthesis of cytochrome C oxidase 1 L homeolog): implicated via orthology, IEA based on SCO1 (Hsa)
- sco2.S (synthesis of cytochrome C oxidase 2 S homeolog): implicated via orthology, IEA based on SCO2 (Hsa)

Further genes annotated to more specific terms (35):
- surf1.L (SURF1, cytochrome c oxidase assembly factor L homeolog)
- cox4i1.S (cytochrome c oxidase subunit IV isoform 1 S homeolog)
- cox14.S (cytochrome c oxidase assembly factor COX14 S homeolog)
- cox4i1.L (cytochrome c oxidase subunit IV isoform 1 L homeolog)
- lipt1.L (lipoyltransferase 1 L homeolog)
- cox15.L (cytochrome c oxidase assembly homolog COX15 L homeolog)
- coa5.S (cytochrome c oxidase assembly factor 5 S homeolog)
- coa5.L (cytochrome c oxidase assembly factor 5 L homeolog)
- ndufs4.S (NADH:ubiquinone oxidoreductase subunit S4 S homeolog)
- serac1.L (serine active site containing 1 L homeolog)
- cox6b1.L (cytochrome c oxidase subunit VIb polypeptide 1 (ubiquitous) L homeolog)
- cox5a.L (cytochrome c oxidase subunit Va L homeolog)
- coa8.L (cytochrome c oxidase assembly factor 8 L homeolog)
- pet100.L (PET100 homolog L homeolog)
- coxfa4.S (cytochrome c oxidase associated subunit FA4 S homeolog)
- echs1.L (enoyl-CoA hydratase, short chain, 1, mitochondrial L homeolog)
- cox5a.S (cytochrome c oxidase subunit Va S homeolog)
- coa6.L (cytochrome c oxidase assembly factor 6 L homeolog)
- coxfa4.L (cytochrome c oxidase associated subunit FA4 L homeolog)
- sdha.S (succinate dehydrogenase complex subunit A, flavoprotein (Fp) S homeolog)
- sdha.L (succinate dehydrogenase complex subunit A, flavoprotein (Fp) L homeolog)
- cox11.L (cytochrome c oxidase copper chaperone COX11 L homeolog)
- lrpprc.L (leucine rich pentatricopeptide repeat containing L homeolog)
- cox16.L (cytochrome c oxidase assembly factor COX16 L homeolog)
- cox6a2.L (cytochrome c oxidase subunit VIa polypeptide 2 L homeolog)
- ndufs4.L (NADH:ubiquinone oxidoreductase subunit S4 L homeolog)
- cox20.L (cytochrome c oxidase assembly factor COX20 L homeolog)
- cox10.S (cytochrome c oxidase assembly factor heme A:farnesyltransferase COX10 S homeolog)
- cox15.S (cytochrome c oxidase assembly homolog COX15 S homeolog)
- cox14.L (cytochrome c oxidase assembly factor COX14 L homeolog)
- cox6b1.S (cytochrome c oxidase subunit VIb polypeptide 1 (ubiquitous) S homeolog)
- cox10.L (cytochrome c oxidase assembly factor heme A:farnesyltransferase COX10 L homeolog)
- taco1.S (translational activator of mitochondrially encoded cytochrome c oxidase I S homeolog)
- ndufs2.S (NADH:ubiquinone oxidoreductase core subunit S2 S homeolog)
- ndufs2.L (NADH:ubiquinone oxidoreductase core subunit S2 L homeolog)
